# Pain

Organism: Homo sapiens
Source: Harmonizome dataset HuGE Navigator Gene-Phenotype Associations
Set type: phenotype
Association: gene-phenotype associations by automated GWAS curation
Measurement: genetic association by text-mining

An unpleasant sensory and emotional experience associated with actual or potential tissue damage, or described in terms of such damage. (Human Phenotype Ontology, HP_0012531)

Genes (146):
- NOS3 (nitric oxide synthase 3)
- SLC6A2 (solute carrier family 6 member 2)
- HTR3A (5-hydroxytryptamine receptor 3A)
- TYMS (thymidylate synthetase)
- HTR3E (5-hydroxytryptamine receptor 3E)
- HTR3B (5-hydroxytryptamine receptor 3B)
- HBB (hemoglobin subunit beta)
- CACNA2D2 (calcium voltage-gated channel auxiliary subunit alpha2delta 2)
- MIF (macrophage migration inhibitory factor)
- KCNJ6 (potassium inwardly rectifying channel subfamily J member 6)
- HBG2 (hemoglobin subunit gamma 2)
- SLC6A3 (solute carrier family 6 member 3)
- CYP2B6 (cytochrome P450 family 2 subfamily B member 6)
- CYP3A4 (cytochrome P450 family 3 subfamily A member 4)
- MYB (MYB proto-oncogene, transcription factor)
- TRPV1 (transient receptor potential cation channel subfamily V member 1)
- SCN9A (sodium voltage-gated channel alpha subunit 9)
- BDNF (brain derived neurotrophic factor)
- SERPINA6 (serpin family A member 6)
- GABRA2 (gamma-aminobutyric acid type A receptor subunit alpha2)
- IL10RA (interleukin 10 receptor subunit alpha)
- VDR (vitamin D receptor)
- OXT (oxytocin/neurophysin I prepropeptide)
- ABCB1 (ATP binding cassette subfamily B member 1)
- IGF2 (insulin like growth factor 2)
- IL10 (interleukin 10)
- IFNAR2 (interferon alpha and beta receptor subunit 2)
- MAOA (monoamine oxidase A)
- GLRA1 (glycine receptor alpha 1)
- IL2RB (interleukin 2 receptor subunit beta)
- TAC1 (tachykinin precursor 1)
- GNAZ (G protein subunit alpha z)
- CHRM1 (cholinergic receptor muscarinic 1)
- COMT (catechol-O-methyltransferase)
- CSF2 (colony stimulating factor 2)
- CCNJL (cyclin J like)
- ITGA2B (integrin subunit alpha 2b)
- LTA (lymphotoxin alpha)
- NFKB1 (nuclear factor kappa B subunit 1)
- EDN1 (endothelin 1)
- GABRB1 (gamma-aminobutyric acid type A receptor subunit beta1)
- IL5 (interleukin 5)
- GLT1D1 (glycosyltransferase 1 domain containing 1)
- IL2 (interleukin 2)
- ADRB2 (adrenoceptor beta 2)
- IL10RB (interleukin 10 receptor subunit beta)
- IL1RN (interleukin 1 receptor antagonist)
- IL18 (interleukin 18)
- CDA (cytidine deaminase)
- IL6R (interleukin 6 receptor)
- IL16 (interleukin 16)
- OPRD1 (opioid receptor delta 1)
- OPRM1 (opioid receptor mu 1)
- CYP2D6 (cytochrome P450 family 2 subfamily D member 6 (gene/pseudogene))
- FAAH (fatty acid amide hydrolase)
- KCNJ9 (potassium inwardly rectifying channel subfamily J member 9)
- RHEB (Ras homolog, mTORC1 binding)
- IGFBP3 (insulin like growth factor binding protein 3)
- TNFRSF1B (TNF receptor superfamily member 1B)
- IL13 (interleukin 13)
- TYMP (thymidine phosphorylase)
- HTR2A (5-hydroxytryptamine receptor 2A)
- CYP3A5 (cytochrome P450 family 3 subfamily A member 5)
- CCL2 (C-C motif chemokine ligand 2)
- CXCR1 (C-X-C motif chemokine receptor 1)
- IFNAR1 (interferon alpha and beta receptor subunit 1)
- DRD2 (dopamine receptor D2)
- GP1BA (glycoprotein Ib platelet subunit alpha)
- ITGB3 (integrin subunit beta 3)
- CXCL8 (C-X-C motif chemokine ligand 8)
- NTRK1 (neurotrophic receptor tyrosine kinase 1)
- UGT1A1 (UDP glucuronosyltransferase family 1 member A1)
- CES2 (carboxylesterase 2)
- GCH1 (GTP cyclohydrolase 1)
- ADRA2A (adrenoceptor alpha 2A)
- CNR1 (cannabinoid receptor 1)
- SERPINE1 (serpin family E member 1)
- MYPN (myopalladin)
- CRHBP (corticotropin releasing hormone binding protein)
- ARRB2 (arrestin beta 2)
- IL1A (interleukin 1 alpha)
- ZNF767P (zinc finger family member 767, pseudogene)
- NFKBIA (NFKB inhibitor alpha)
- GZMM (granzyme M)
- FBXW7 (F-box and WD repeat domain containing 7)
- IGF2-AS (IGF2 antisense RNA)
- PRIMPOL (primase and DNA directed polymerase)
- IL4 (interleukin 4)
- ABLIM3 (actin binding LIM protein family member 3)
- OPRK1 (opioid receptor kappa 1)
- LAMA4 (laminin subunit alpha 4)
- HINT1 (histidine triad nucleotide binding protein 1)
- IFNG (interferon gamma)
- NCALD (neurocalcin delta)
- NR3C1 (nuclear receptor subfamily 3 group C member 1)
- TGFB1 (transforming growth factor beta 1)
- RHBDF2 (rhomboid 5 homolog 2)
- OR5F1 (olfactory receptor family 5 subfamily F member 1)
- HRH1 (histamine receptor H1)
- ITGA2 (integrin subunit alpha 2)
- TNF (tumor necrosis factor)
- IGF1 (insulin like growth factor 1)
- PTGS2 (prostaglandin-endoperoxide synthase 2)
- DDAH1 (dimethylarginine dimethylaminohydrolase 1)
- IL1R1 (interleukin 1 receptor type 1)
- PDHA2 (pyruvate dehydrogenase E1 subunit alpha 2)
- POMC (proopiomelanocortin)
- ADRA1A (adrenoceptor alpha 1A)
- STAT6 (signal transducer and activator of transcription 6)
- DRD1 (dopamine receptor D1)
- IL12RB1 (interleukin 12 receptor subunit beta 1)
- KCNS1 (potassium voltage-gated channel modifier subfamily S member 1)
- SLC6A4 (solute carrier family 6 member 4)
- DRD3 (dopamine receptor D3)
- PON1 (paraoxonase 1)
- MECP2 (methyl-CpG binding protein 2)
- TNFRSF1A (TNF receptor superfamily member 1A)
- CYP2C19 (cytochrome P450 family 2 subfamily C member 19)
- CRH (corticotropin releasing hormone)
- IL12B (interleukin 12B)
- HTR3D (5-hydroxytryptamine receptor 3D)
- DRD4 (dopamine receptor D4)
- KCNJ3 (potassium inwardly rectifying channel subfamily J member 3)
- DLD (dihydrolipoamide dehydrogenase)
- UGT2B7 (UDP glucuronosyltransferase family 2 member B7)
- BCL11A (BCL11 transcription factor A)
- HTR2C (5-hydroxytryptamine receptor 2C)
- IL4R (interleukin 4 receptor)
- UGT2B15 (UDP glucuronosyltransferase family 2 member B15)
- CRHR1 (corticotropin releasing hormone receptor 1)
- MC1R (melanocortin 1 receptor)
- TACR1 (tachykinin receptor 1)
- TBK1 (TANK binding kinase 1)
- HBS1L (HBS1 like translational GTPase)
- IL6 (interleukin 6)
- TAGAP (T cell activation RhoGTPase activating protein)
- ADRA2C (adrenoceptor alpha 2C)
- HTR1A (5-hydroxytryptamine receptor 1A)
- IL1B (interleukin 1 beta)
- MVK (mevalonate kinase)
- FAS (Fas cell surface death receptor)
- FASLG (Fas ligand)
- MC2R (melanocortin 2 receptor)
- MEFV (MEFV innate immunity regulator, pyrin)
- NOS2 (nitric oxide synthase 2)
- HMOX1 (heme oxygenase 1)
